Organism: Homo sapiens
Source: Harmonizome dataset ChEA Transcription Factor Targets
Set type: transcription factor
Association: target gene-transcription factor associations from low-throughput or high-throughput transcription factor functional studies
Measurement: association by data aggregation

Genes (2125):
AAAS, AAR2, AARS2, AARSD1, AASDH, ABCB8, ABCE1, ABCF3, ABHD13, ABRAXAS2, ABT1, ABTB1, ACAD11, ACAD9, ACBD6, ACIN1, ACO2, ACP2, ACSF3, ACTL6A, ACTN1, ACTR6, ADAM23, ADAR, ADAT1,
ADAT2, ADAT3, ADHFE1, AFAP1L1, AFG3L1P, AGBL5, AGGF1, AGRP, AHCYL1, AHRR, AHSA1, AIF1L, AIFM3, AIMP1, AIP, AIRIM, ALDH3B1, ALDH6A1, ALDH7A1, ALG1, ALG11, ALG3, ALG8, ALKBH1, ALKBH3,
ALOX12, AMDHD2, ANAPC10, ANAPC2, ANAPC5, ANGEL2, ANKFY1, ANKIB1, ANKLE2, ANKRA2, ANKRD11, ANKRD13C, ANKRD42, ANKRD49, ANKRD54, ANKS1A, ANKZF1, ANO6, ANTKMT, AP1G1, AP1M1, AP2B1, AP3S1, AP3S2, AP4E1,
AP5M1, AP5Z1, APBB3, APC2, APMAP, APOA5, APTX, ARAF, AREL1, ARFGAP1, ARFGAP2, ARFGEF2, ARFRP1, ARHGEF7, ARID3C, ARL1, ARL6IP4, ARL6IP6, ARL8B, ARMC1, ARMC8, ARMC9, ARPC3, ARPC4, ARPC5L,
ARSK, ARV1, ASB15, ASB3, ASB6, ATAD3A, ATAD5, ATF2, ATF6, ATF6B, ATG101, ATG12, ATG13, ATG14, ATG16L1, ATG2B, ATG4B, ATG5, ATG7, ATG9A, ATOSB, ATP13A1, ATP5F1C, ATP5F1D, ATP5IF1,
ATP5ME, ATP5MF, ATP5MK, ATP5PD, ATP6V0A1, ATP6V0B, ATP6V0C, ATP6V0D1, ATP6V1C1, ATP6V1D, ATP6V1G2, ATP6V1H, ATP7B, ATPAF2, ATRAID, ATRIP, AUH, AUP1, AURKA, AURKAIP1, B3GALT6, B3GNT1, B4GALT7, B9D1, BABAM1,
BACC1, BAG1, BAG5, BAG6, BANP, BAP1, BBOF1, BBS1, BBS2, BCAS3, BCCIP, BCKDHA, BCS1L, BDP1, BECN1, BFAR, BIRC2, BLCAP, BLMH, BLOC1S1, BLOC1S4, BLOC1S6, BMS1, BNIP1, BOD1,
BOD1L1, BOLA2, BPIFC, BRCA2, BRD8, BRF2, BRIX1, BRMS1, BRPF1, BRWD1, BTBD9, BUD13, BUD23, BUD31, BYSL, C10orf88, C12orf43, C12orf60, C14orf119, C15orf40, C16orf90, C16orf95, C17orf75, C18ORF21, C18orf32,
C19orf25, C19orf47, C19orf53, C1D, C1orf35, C1QBP, C22orf23, C2orf42, C3orf18, C3orf38, C5orf15, C6orf120, C6orf89, C8G, C8orf33, C8orf58, C9orf43, C9orf72, C9orf78, CAAP1, CABIN1, CABLES2, CACNA1A, CACNA1D, CACTIN,
CACYBP, CALR, CAMLG, CAMTA2, CANT1, CAPN10, CAPRIN1, CAPZA1, CASP2, CBARP, CBLL1, CBR4, CCDC106, CCDC124, CCDC142, CCDC17, CCDC174, CCDC28B, CCDC43, CCDC57, CCDC59, CCDC86, CCNC, CCNK, CCNT1,
CCT4, CCT6A, CCT6B, CCT8, CD81, CDADC1, CDC123, CDC16, CDC23, CDC37, CDC45, CDC50A, CDCA2, CDCA5, CDCA8, CDIPT, CDK10, CDK11B, CDK5RAP1, CDK5RAP2, CDK7, CDKAL1, CDNF, CEBPZ, CENPK,
CENPL, CENPN, CENPP, CENPT, CENPW, CEP295, CEP63, CEP83, CEP89, CEP95, CFAP119, CFAP298, CFAP52, CFAP68, CFDP1, CHAMP1, CHCHD1, CHCHD2, CHCHD5, CHD4, CHD9, CHIC1, CHMP1B, CHMP5, CHMP6,
CHMP7, CHPF2, CHRNG, CHUK, CIAO1, CIAO2B, CIAO3, CIAPIN1, CINP, CIRBP, CIRSR, CKS2, CLASP1, CLASP2, CLCC1, CLCN3, CLCN7, CLNS1A, CLPTM1, CLPTM1L, CLTB, CMC2, CMSS1, CMTR1, CNBD2,
CNOT1, CNOT11, CNPY4, CNTD1, COA3, COA8, COASY, COG2, COG4, COG7, COG8, COMMD2, COMMD4, COMMD5, COMMD6, COMMD9, COPB2, COPE, COPG1, COPS2, COPS5, COPS6, COPS7A, COPS7B, COPS8,
COPZ1, COQ2, COQ4, COQ5, COQ6, COQ9, COX10, COX14, COX15, COX16, COX17, COX18, COX19, COX4I1, COX5B, COX6B1, COX6C, COX7A2, COX7A2L, COX8A, CPB2, CPNE9, CPPED1, CPSF1, CPSF3,
CRBN, CRIPT, CRNKL1, CRYZ, CSDE1, CSNK2B, CSPP1, CSTF1, CSTF2T, CTC1, CTCF, CTDNEP1, CTDP1, CTNS, CTSA, CTSD, CTU2, CUEDC2, CUL4A, CUTC, CWC15, CWC25, CWC27, CWF19L1, CWF19L2,
CYB561, CYB5D2, CZIB, DAD1, DALRD3, DAPK3, DARS2, DBNL, DBT, DCAF1, DCAF13, DCAF8, DCP1A, DCPH1, DCTN3, DCTN4, DCTN5, DCUN1D5, DDA1, DDB1, DDOST, DDX1, DDX10, DDX18, DDX19A,
DDX19B, DDX21, DDX23, DDX24, DDX25, DDX27, DDX28, DDX31, DDX39A, DDX41, DDX46, DDX47, DDX49, DDX5, DDX51, DDX52, DDX55, DDX56, DEDD2, DELE1, DERL2, DFFB, DGUOK, DHDDS, DHODH,
DHPS, DHX16, DHX29, DHX30, DHX33, DHX36, DHX38, DHX40, DHX8, DIABLO, DIMT1, DLAT, DLD, DMAC2, DMAP1, DMXL2, DNAAF10, DNAAF19, DNAAF5, DNAJA3, DNAJB11, DNAJB6, DNAJC11, DNAJC14, DNAJC19,
DNAJC2, DNAJC24, DNAJC30, DNAJC7, DNAJC8, DNALI1, DNASE1L1, DNTTIP1, DNTTIP2, DOHH, DOLK, DOLPP1, DPH1, DPH2, DPH3, DPH5, DPH7, DPM1, DPM2, DPP3, DPP7, DPP8, DPP9, DPY19L4, DRG2,
DTX1, DTYMK, DUS1L, DUS2, DVL2, DXO, DZANK1, EAF1, EAF2, EAPP, EARS2, EBI3, ECD, ECE2, EDC4, EDRF1, EEF1B2, EEF2, EEFSEC, EEIG1, EFCAB7, EFTUD2, EGLN2, EIF2A, EIF2B1,
EIF2B2, EIF2B3, EIF2B4, EIF2B5, EIF2S1, EIF2S3, EIF3C, EIF3D, EIF3F, EIF3G, EIF3H, EIF3I, EIF3K, EIF3L, EIF3M, EIF4A3, EIF4E2, EIF5, EIF5A, EIF6, EIPR1, ELAC2, ELMOD2, ELP1, ELP2,
ELP3, ELP5, ELP6, EMC3, EMC4, EMC6, EMC7, EMC8, EME1, EMG1, EMSY, ENDOV, ENO4, ENTR1, ENTREP2, EP400, EPN1, EPRS1, ERAL1, ERCC3, ERCC8, ERGIC2, ERLEC1, ERLIN2, ESF1,
ESPL1, ESS2, ETFBKMT, EXOC1, EXOC3, EXOC5, EXOC7, EXOC8, EXOG, EXOSC1, EXOSC2, EXOSC3, EXOSC4, EXOSC5, EXOSC7, EXOSC9, EYA3, FAAP100, FAAP24, FAF1, FAHD1, FAHD2A, FAM114A2, FAM149B1, FAM161B,
FAM162A, FAM174C, FAM204A, FAM216A, FAM32A, FAM8A1, FANCD2, FARS2, FARSA, FARSB, FASTK, FASTKD2, FASTKD4, FASTKD5, FAU, FBXL12, FBXL15, FBXL18, FBXL9P, FBXO15, FBXO45, FBXW2, FBXW5, FBXW8, FBXW9,
FCF1, FDX2, FDXACB1, FEN1, FIBP, FIS1, FITM2, FKBP1A, FKBPL, FKTN, FLAD1, FNDC4, FOXK1, FOXRED1, FPGT, FRA10AC1, FRG1, FSAF1, FTSJ3, FUBP3, GABPB1, GALE, GALK2, GALNS, GAN,
GANC, GAPDHS, GAR1, GARS1, GATB, GATC, GBA1, GCN1, GDF9, GET1, GET3, GET4, GFM1, GHITM, GID4, GIN1, GINS4, GK5, GLE1, GLMP, GLO1, GLOD4, GLRX5, GLS2, GLYR1,
GMEB2, GMPPB, GMPR2, GNAL, GNL2, GNPAT, GNPTG, GOLGA1, GOLGA3, GOLGA7, GORASP2, GOSR1, GOSR2, GPAA1, GPALPP1, GPAM, GPANK1, GPATCH1, GPATCH3, GPATCH4, GPBP1L1, GPD1, GPKOW, GPN1, GPN3,
GPR107, GPS2, GRIN2D, GRN, GRPEL1, GRPEL2, GRWD1, GSC2, GSKIP, GTF2F2, GTF2H1, GTF2H2, GTF2H3, GTF2H5, GTF3C2, GTF3C3, GTF3C4, GTF3C5, GTPBP10, GTPBP3, GTPBP4, GTPBP6, GTSE1, GUCD1, GUF1,
GUK1, GYS1, HACD2, HAGH, HARBI1, HARS1, HARS2, HAUS2, HDAC10, HDGFL2, HEATR1, HEATR6, HELQ, HEMK1, HERC4, HEXA, HGS, HIF1AN, HIGD2A, HINT2, HINT3, HM13, HMGCL, HMGXB3, HMMR,
HNRNPUL2, HOOK2, HP1BP3, HPS4, HPS5, HSD17B1, HSPA14, HSPA4, HSPA5, HTRA2, HTT, HUS1, HYCC2, HYPK, IDH3B, IDH3G, IFT172, IFT20, IFT38, IFT52, IFT56, IFT88, IGBP1, IGFLR1, IGHMBP2,
IK, IMMT, IMP4, IMPDH2, ING4, ING5, INO80B, INPP5B, INPP5K, INTS1, INTS14, INTS2, INTS3, INTS4, INTS5, IP6K1, IPO11, IPO8, IPO9, IQCB1, IQCC, ISCU, ISG20L2, ISY1, ITFG2,
ITGB1BP1, ITGB3BP, JARID2, JMJD4, JMJD8, JRK, JUND, KANK3, KARS1, KAT5, KAT8, KATNB1, KBTBD4, KCTD10, KCTD2, KCTD3, KCTD5, KCTD9, KDM4D, KDM8, KIAA1143, KIAA2013, KIF15, KIF20A, KIF22,
KIF2C, KIF3B, KIF9, KIFBP, KIN, KLC4, KLHDC4, KLHL12, KLHL17, KLHL18, KLHL20, KPTN, KRIT1, KRR1, KTI12, L3MBTL2, LAMB2, LAMP1, LAMTOR1, LAMTOR5, LARS2, LAS1L, LDAH, LENG8, LGTN,
LIAS, LIG4, LIN52, LIN7C, LLPH, LMAN1, LMAN2, LMBR1, LMF2, LOC100505767, LOC102288414, LONP1, LOXL3, LRPPRC, LRRC14, LRRC24, LRRC28, LRRC40, LRRC46, LRRC47, LRRC49, LRRC57, LRRIQ3, LRTOMT, LRWD1,
LSG1, LSM2, LSM3, LSM5, LSM7, LSM8, LTN1, LTO1, LUC7L, LYAR, LYRM2, LYRM4, LYSMD1, LZIC, LZTR1, MADCAM1, MAF1, MAGOH, MAGOHB, MAIP1, MAN1B1, MAN2C1, MANBAL, MANF, MAP3K11,
MAP3K12, MAP3K7, MAP4K1, MAPK8IP3, MAPKAPK5, MARS1, MASTL, MAU2, MAZ, MBD3, MBIP, MBTPS1, MCEE, MCM3AP, MCM8, MCOLN1, MCRIP2, MCRS1, MCTS1, MCTS2, MDH1B, MDN1, MECR, MED1, MED17,
MED18, MED20, MED22, MED23, MED24, MED26, MED27, MED28, MED31, MED4, MED6, MED9, METAP1D, METAP2, METRN, METTL14, METTL15, METTL16, METTL17, METTL2A, METTL5, METTL6, METTL9, MFAP1, MFAP3,
MFF, MFN2, MFSD1, MFSD11, MGST3, MIS12, MIS18A, MITD1, MIX23, MKNK1, MKRN2, MKRN3, MLX, MLYCD, MMAA, MMAB, MMACHC, MMGT1, MNAT1, MOGS, MORN1, MORN4, MPHOSPH10, MPP4, MPV17,
MPZ, MPZL2, MPZL3, MRE11, MRI1, MRM2, MRM3, MRNIP, MROH7, MRPL1, MRPL10, MRPL12, MRPL13, MRPL15, MRPL16, MRPL18, MRPL2, MRPL20, MRPL21, MRPL22, MRPL27, MRPL28, MRPL3, MRPL30, MRPL32,
MRPL35, MRPL37, MRPL39, MRPL4, MRPL41, MRPL43, MRPL44, MRPL45, MRPL46, MRPL47, MRPL48, MRPL49, MRPL52, MRPL53, MRPL55, MRPL58, MRPL9, MRPS10, MRPS11, MRPS15, MRPS17, MRPS18A, MRPS18B, MRPS18C, MRPS2,
MRPS21, MRPS22, MRPS23, MRPS27, MRPS30, MRPS31, MRPS34, MRPS35, MRPS5, MRPS9, MRRF, MRTO4, MST1, MTA2, MTA3, MTBP, MTCH2, MTERF4, MTF1, MTF2, MTFP1, MTG1, MTG2, MTHFSD, MTIF2,
MTMR10, MTMR14, MTMR2, MTMR9, MTO1, MTOR, MTPAP, MTREX, MTVR2, MTX1, MUL1, MVK, MYBBP1A, MYDGF, MYG1, MYL12A, MYL12B, MYL6, MYL6B, MYNN, MYSM1, MZT2B, NAA15, NAA35, NACC1,
NAGPA, NAPA, NAPG, NAT10, NBN, NCAPD3, NCAPH2, NCBP2, NDC80, NDEL1, NDOR1, NDRG4, NDUFA1, NDUFA10, NDUFA2, NDUFA5, NDUFA7, NDUFA9, NDUFAF1, NDUFAF2, NDUFAF3, NDUFAF5, NDUFAF7, NDUFAF8, NDUFB10,
NDUFB3, NDUFB5, NDUFB6, NDUFB8, NDUFB9, NDUFS1, NDUFS2, NDUFS3, NDUFS4, NDUFS6, NDUFS7, NDUFS8, NDUFV1, NECAP2, NEDD8, NEK1, NEK4, NEK9, NELFB, NELFE, NEMF, NEURL2, NFKBIL1, NFS1, NFX1,
NGRN, NHLRC4, NIF3L1, NIFK, NIP7, NIPA2, NIPSNAP1, NIT1, NKAP, NKAPD1, NKIRAS2, NMB, NME1, NME3, NME6, NMNAT1, NMT1, NOA1, NOAZFP, NOB1, NOC3L, NOC4L, NOL10, NOL11, NOL12,
NOL6, NOL7, NOL8, NOL9, NOM1, NOP16, NOP2, NOP53, NOSIP, NPC2, NPLOC4, NR1H2, NRAS, NRBF2, NSFL1C, NSL1, NSMCE2, NSMCE3, NSRP1, NSUN2, NSUN3, NSUN4, NSUN5, NSUN6, NTHL1,
NUBP1, NUDCD2, NUDT1, NUDT15, NUDT5, NUF2, NUFIP1, NUP107, NUP133, NUP153, NUP155, NUP160, NUP188, NUP214, NUP37, NUP42, NUP43, NUP54, NUP85, NUP93, NUTF2, NVL, NXF1, NXT1, OCIAD1,
ODR4, OGFOD2, OPA1, ORC2, ORC3, ORC5, ORC6, ORMDL2, OS9, OSBPL7, OSBPL8, OSBPL9, OSER1, OTUB1, OTUD5, OTUD6B, OVCA2, OXNAD1, PABIR1, PACRGL, PACSIN3, PAGR1, PAK1IP1, PALB2, PARG,
PARK7, PARP2, PARP3, PARPBP, PASK, PCID2, PCNA, PCNP, PCNX3, PCP2, PCSK4, PDAP1, PDCD11, PDCD2, PDCD2L, PDCD7, PDE12, PDE4DIP, PDPK1, PDSS1, PDSS2, PDXDC1, PEF1, PELP1, PEPD,
PES1, PEX1, PEX12, PEX13, PEX14, PEX16, PEX19, PEX3, PEX6, PFDN1, PFDN2, PFDN5, PFDN6, PGAM5, PGAP3, PGAP6, PGGT1B, PGS1, PHAF1, PHAX, PHB2, PHF10, PHF20, PHF23, PHF5A,
PHF7, PICK1, PIERCE1, PIGB, PIGC, PIGF, PIGG, PIGK, PIGM, PIGO, PIGQ, PIGT, PIGU, PIGZ, PIK3C3, PIK3R2, PIN1, PINX1, PIP5K1B, PITPNA, PITPNM2, PLAA, PLD3, PLEKHM3, PLOD3,
PLVAP, PMF1, PMM2, PMPCA, PNLDC1, PNO1, PNPLA7, PNPT1, POC5, PODXL2, POFUT2, POLDIP2, POLE3, POLH, POLN, POLR1A, POLR1B, POLR1C, POLR1F, POLR1H, POLR2B, POLR2C, POLR2E, POLR2F, POLR2G,
POLR2I, POLR2J, POLR2K, POLR3A, POLR3B, POLR3C, POLR3F, POLR3K, POM121, POMP, POMT1, POP4, POP7, PPAN, PPHLN1, PPID, PPIE, PPIG, PPIL3, PPIL4, PPIP5K2, PPM1G, PPP1R10, PPP1R11, PPP1R1B,
PPP1R37, PPP1R7, PPP1R8, PPP2R2D, PPP4C, PPP4R3A, PPP4R3B, PPT1, PPWD1, PRELID1, PRKACB, PRKG1, PRKRIP1, PRMT7, PRMT9, PRODH, PRORSD1P, PRPF31, PRPF40A, PRPF6, PRPF8, PRRC2B, PRRG2, PRRT2, PSD,
PSENEN, PSKH1, PSMA1, PSMA2, PSMA6, PSMB1, PSMB2, PSMB3, PSMB4, PSMB6, PSMB7, PSMC2, PSMC3, PSMC4, PSMC5, PSMD12, PSMD13, PSMD2, PSMD3, PSMD4, PSMD5, PSMD6, PSMD7, PSMD8, PSMD9,
PSME3, PSME3IP1, PSMF1, PSMG1, PSMG3, PSPH, PTCD2, PTCD3, PTGES3L, PTPA, PTPN11, PTPN21, PTPN23, PUF60, PUM3, PURA, PURB, PUS1, PUS10, PUS3, PWP1, PWP2, PYGO2, PYROXD1, QARS,
QPCTL, RAB24, RAB2B, RAB40B, RAB5IF, RABEP2, RABGAP1, RABL6, RAD1, RAD17, RAD23A, RAD51B, RAD52, RAD54L, RAD54L2, RAD9A, RANBP1, RANBP10, RANBP6, RAP2A, RARS2, RAVER1, RBAK, RBBP5, RBCK1,
RBL2, RBM15, RBM17, RBM18, RBM19, RBM22, RBM28, RBM3, RBM34, RBM42, RBM48, RBM6, RBM7, RBM8A, RBPMS, RBSN, RBX1, RCC1L, RCCD1, RCE1, RCHY1, RECQL4, RECQL5, RENBP, RER1,
REXO1, REXO4, RFC1, RFC4, RFT1, RFWD3, RGL2, RICTOR, RIMOC1, RIOK1, RIOK2, RMDN3, RMND1, RMND5B, RNASEH1, RNASEK, RNF113A, RNF115, RNF123, RNF151, RNF166, RNF167, RNF168, RNF181, RNF185,
RNF220, RNF25, RNF40, ROMO1, RPAP1, RPL14, RPL18, RPL18A, RPL19, RPL23, RPL27, RPL3, RPL4, RPL9, RPLP0, RPP14, RPP30, RPPH1, RPRD1B, RPS16, RPS18, RPS19BP1, RPS2, RPS21, RPS28,
RPS5, RPS6, RPS6KA2, RPS6KB1, RPS6KB2, RPS7, RPTOR, RPUSD2, RPUSD4, RRM1, RRP1, RRP12, RRP15, RRP1B, RRP7A, RRP9, RRS1, RSL1D1, RSPRY1, RTCB, RTEL1, RTF2, RTL9, RTRAF, RUNDC1,
RUVBL1, RUVBL2, RWDD2B, RXRB, SAMD10, SAMM50, SAP30BP, SAR1A, SAR1B, SARAF, SARNP, SART1, SART3, SASS6, SBDS, SBNO2, SCAI, SCAMP4, SCAND1, SCFD1, SCFD2, SCNM1, SCRIB, SCRN3, SDAD1,
SDF2, SDF4, SDHB, SDHC, SDHD, SEC11A, SEC13, SEC14L2, SEC16A, SEC22B, SEC23B, SEC23IP, SEC24C, SEC61A1, SEC61G, SECISBP2, SEM1, SENP1, SENP2, SENP3, SENP5, SEPSECS, SERAC1, SERHL, SERINC1,
SERINC4, SERP1, SETD3, SETD6, SF3A3, SF3B3, SF3B5, SF3B6, SFSWAP, SFT2D1, SGSM2, SH2D3C, SHARPIN, SHC1, SHPK, SIKE1, SIRAL1, SIRT3, SIRT7, SKAP1, SKIC2, SKIC3, SKIC8, SLC10A3, SLC15A4,
SLC25A11, SLC25A16, SLC25A19, SLC25A26, SLC25A32, SLC25A44, SLC25A53, SLC31A1, SLC33A1, SLC35A3, SLC35A4, SLC35B1, SLC35E1, SLC35E2B, SLC38A7, SLC39A13, SLC39A6, SLC39A7, SLC4A1AP, SLC5A6, SLC61A1, SLC71A2, SLC7A6OS, SLC9A8, SLIRP,
SLU7, SLX1B, SLX9, SMARCAD1, SMCO3, SMCR8, SMG7, SMG8, SMIM12, SMN1, SMNDC1, SMPD4, SMU1, SMYD4, SNAP47, SNAPC2, SNAPC3, SNAPC4, SNAPC5, SNF8, SNHG10, SNIP1, SNORA64, SNORA68, SNRNP200,
SNRNP27, SNRNP40, SNRNP70, SNRPA1, SNRPB2, SNRPC, SNRPD1, SNRPD2, SNRPD3, SNRPG, SNU13, SNX17, SNX20, SPAG7, SPCS2, SPDL1, SPHK2, SPNS1, SPOUT1, SPPL2A, SPPL2B, SPRED2, SPRTN, SPRYD4, SPTLC1,
SRD5A1, SREK1IP1, SRFBP1, SRP14, SRP19, SRP68, SRP9, SRPRA, SRRD, SRRT, SRSF11, SRSF2, SRSF4, SS18L1, SS18L2, SSBP1, SSNA1, SSR2, SSR4, SSU72, ST13, ST7L, STARD3, STK11, STK11IP,
STK16, STK36, STOML2, STPG3, STT3A, STUB1, STX12, STX16, STX18, STX8, SUGP1, SUMF1, SUMF2, SUMO1, SUMO3, SUPT5H, SUPT6H, SUPT7L, SUPV3L1, SURF1, SURF2, SURF6, SYF2, SYVN1, TACO1,
TADA3, TAF1, TAF11, TAF12, TAF1C, TAF2, TAF3, TAF5L, TAF6, TAF7, TAF8, TAF9, TAFAZZIN, TAPBP, TARBP2, TARS2, TAS1R1, TATDN1, TAX1BP3, TBC1D15, TBC1D19, TBC1D22A, TBC1D23, TBC1D7, TBC1D9B,
TBCB, TBCCD1, TBCK, TBL3, TBP, TCF25, TCF4, TCHP, TCTN2, TDH, TECPR2, TEDC2, TEFM, TEPSIN, TET2, TFIP11, TFPT, TGDS, TGFBRAP1, TGOLN2, THAP1, THAP4, THAP7, THBS3, THOC1,
THOC3, THOC5, THUMPD1, THUMPD3, TIMCC, TIMM21, TIMM22, TIMM23, TIMM29, TIMM44, TIMM50, TIMM8B, TIMM9, TKFC, TM9SF4, TMA16, TMCO1, TMCO6, TMED10, TMED2, TMED4, TMED9, TMEM101, TMEM126A, TMEM126B,
TMEM127, TMEM128, TMEM139, TMEM147, TMEM167B, TMEM168, TMEM179B, TMEM183A, TMEM186, TMEM203, TMEM208, TMEM216, TMEM222, TMEM230, TMEM234, TMEM237, TMEM242, TMEM39A, TMEM41B, TMEM69, TMEM87A, TMUB1, TNFAIP1, TNFSF12-TNFSF13, TNFSF13,
TNKS, TNPO2, TNPO3, TOMM22, TOMM5, TOMM6, TOMM7, TOMM70, TONSL, TOP3A, TOP3B, TOPBP1, TOR1A, TOR1AIP1, TOR2A, TOX4, TP53RK, TPD52L2, TPGS1, TPP1, TPP2, TPR, TPRN, TRAP1, TRAPPC10,
TRAPPC12, TRAPPC2L, TRAPPC3, TRAPPC5, TRAPPC8, TRIAP1, TRIM11, TRIM39, TRIM50, TRIP4, TRIP6, TRIR, TRIT1, TRMO, TRMT1, TRMT10C, TRMT13, TRMT2A, TRMT44, TRMT5, TRMT6, TRMT61A, TRMU, TRNT1, TRPM5,
TRUB1, TRUB2, TSC2, TSFM, TSG101, TSLIG2, TSLIG3B, TSN, TSNAXIP1, TSR1, TSR2, TSR3, TSSC4, TTC1, TTC13, TTC23, TTC27, TTC38, TTC4, TTC9C, TTLL13, TTYH1, TUBD1, TUFM, TUT1,
TWF1, TWNK, TXN2, TXNDC12, TXNL1, TXNL4A, TXNL4B, TYW1, TYW2, TYW3, TYW5, U2AF1L4, U2AF2, U2SURP, UBA5, UBAC1, UBAC2, UBE2G2, UBE2J2, UBE2Z, UBE3B, UBE4A, UBFD1, UBIAD1, UBL5,
UBN1, UBN2, UBOX5, UBQLN1, UBR1, UBXN1, UBXN2A, UFD1, UFM1, UGGT1, UHMK1, UNC45A, UPF1, UQCC1, UQCR11, UQCRFS1, UQCRQ, URB2, URGCP, URM1, UROS, USHBP1, USP16, USP19, USP30,
USP33, USP38, USP39, USP48, USP8, USPL1, UTP14A, UTP15, UTP25, UXT, VAC14, VAMP1, VIPAS39, VIRMA, VKORC1, VMA12, VMA22, VMAC, VPREB1, VPS11, VPS13B, VPS18, VPS25, VPS26B, VPS28,
VPS33A, VPS33B, VPS35, VPS35L, VPS41, VPS45, VPS4B, VPS50, VPS51, VPS52, VPS53, VPS72, VTA1, VTI1A, WAPL, WARS1, WASHC5, WBP11, WDFY3, WDR11, WDR13, WDR18, WDR24, WDR27, WDR36,
WDR4, WDR45, WDR45B, WDR46, WDR48, WDR53, WDR70, WDR74, WDR83, WHR1, WNK4, XAB2, XPC, XPNPEP3, XPO4, XPO5, XRCC1, XRCC2, XRCC5, XRN1, YARS2, YBEY, YIF1A, YIPF2, YIPF3,
YIPF4, YIPF6, YJU2, YJU2B, YME1L1, YY1, ZBTB14, ZBTB17, ZBTB26, ZBTB3, ZBTB40, ZBTB45, ZBTB48, ZBTB49, ZBTB5, ZBTB6, ZBTB9, ZC3H13, ZC3H18, ZC3H3, ZC3HC1, ZCCHC10, ZCCHC17, ZCCHC4, ZCRB1,
ZDHHC16, ZDHHC3, ZDHHC4, ZDHHC6, ZDHHC7, ZER1, ZFAND2A, ZFP64, ZFPL1, ZFYVE26, ZFYVE27, ZGPAT, ZKSCAN1, ZKSCAN5, ZMAT2, ZMPSTE24, ZMYM6, ZNF142, ZNF205, ZNF263, ZNF266, ZNF276, ZNF3, ZNF35, ZNF367,
ZNF384, ZNF426, ZNF507, ZNF513, ZNF526, ZNF546, ZNF560, ZNF598, ZNF623, ZNF646, ZNF668, ZNF770, ZNF830, ZNG1A, ZNHIT1, ZNHIT3, ZNRD2, ZPBP, ZPR1, ZSCAN12, ZSCAN26, ZSWIM1, ZSWIM3, ZZEF1, ZZZ3

Gene list: KDM5A
lysine (K)-specific demethylase 5A. This gene encodes a member of the Jumonji, AT-rich interactive domain 1 (JARID1) histone demethylase protein family. The encoded protein plays a role in gene regulation through the histone code by specifically demethylating lysine 4 of histone H3. The encoded protein interacts with many other proteins, including retinoblastoma protein, and is implicated in the transcriptional regulation of Hox genes and cytokines. This gene may play a role in tumor progression. [provided by RefSeq, Aug 2013] (NCBI Entrez Gene Database, 5927)
Link: http://www.ncbi.nlm.nih.gov/gene/5927
